Organism: Homo sapiens
Source: ChEA3 tissue library, skin
Content: genes co-expressed with the factor in samples of this tissue

Co-expressed genes (300):
NUP85, CENPF, INTS9, MRPL24, SACK1D, KIF2C, NR2C2AP, CIAPIN1, PBK, HROB, RANGRF, HAUS8, NOP2, PLAC1, MRM2, MKRN2OS, HSF2BP, RDM1, GTSE1, NPRL2, NUF2, TWNK, CH507-42P11.2, CKS2, LRR1,
PARS2, CCNB1, LRRC42, CDCA8, KIF22, UBE2C, ECE2, PSMC4, KANSL2, UBE2T, RP11-411B6.6, BCS1L, MND1, NFRKB, ATP6V1G2-DDX39B, CKS1B, NOP16, DASS-161H22.6, SMYD5, CAMP, CDK5RAP1, PLK1, RAE1, LAS1L, GEMIN8,
NUP62, UQCC2, RNF4, MRPL27, CHCHD5, BANF1, NUP93, KIF20B, NAXE, TPI1, TMEM101, TINF2, KNL1, KIF23, KNSTRN, RP11-462H3.2, CCDC51, UQCC3, SLC25A19, ARL6IP1, GOLT1A, STYXL1, POLR1H, TOE1, PRC1,
NCAPD2, NSFL1C, TSR1, POLR2C, CCDC167, ZNF300, MRPL2, ZNF821, BTG4, KIF14, UCK2, RP11-208G20.2, AUP1, FEN1, EIF6, FXYD4, PSMC3, FARSA, KIF20A, PRR13, CCNF, SPAG5, LIN37, SMIM22, NDC80,
LSM2, BUB1, NAT10, MRPL17, RPS19, AURKA, POLR1C, CIP2A, CREB3L4, TACO1, APOBEC3H, TMEM258, ATP5MC1, PTPDC1, MSRB1, MRTO4, TRIP13, CYP3A7-CYP3A51P, GRPEL1, HIRIP3, PPCDC, AC087499.9, TMEM92, PCGF1, KIF4A,
IMPDH2, XXBAC-BPG181B23.6, COPZ1, CENPW, FAHD2A, POLR2I, OR7E91P, HMGB2, EMG1, BIRC5, AP1M2, RP4-713B5.2, IFITM1, GLOD4, AC024937.4, CWF19L1, ZP4, CDK4, SARNP, XPO5, RP11-463O9.1, FBXO5, TOP2A, RP4-609E1.2, AURKB,
SHLD1, COASY, CENPO, ATP8B3, TRAIP, RAET1G, NCAPG, AAAS, DLGAP5, ELOB, ERAL1, KPNA2, DQX1, UBE2Q2P8, CKAP2L, UBE2I, RP11-697E2.6, RP11-95I19.1, VPS33B, RP11-313I2.6, MCM7, STIL, EXOSC2, SPATA32, PSMB2,
POLR3A, TMEM186, MTCO2P17, WDR54, GSTZ1, NME1, SUGCT, FARS2, MRPL57P3, TDRKH, EDC3, RPA1, POC5, SLC67A1-AS, KRTCAP2, ITFG2, SF3B5, IMMT, MTHFD1, CCT7, MLX, FKBP4P1, PLAGL2, RPUSD2, MDH2,
MRPS18A, RAB19, ATP6V1F, ATP6V0B, PRPS1, MTCO1P17, TPX2, RNF25, CPAP, TIMM8A, DCLRE1B, ENO1, POLR2H, TIMM17B, RP11-544M22.13, SMC4, RPS20P33, RP11-139E19.2, PUDPP1, RCC1, ASPM, RP11-493G17.4, EIF4E2, ESPL1, TPI1P1,
SYNGR4, VIPAS39, NUDCD3, SNRPD3, CDC20, NOC4L, ZNF317, RP4-539M6.19, ZC3HC1, PRR11, PARP2, MSTO1, RP5-849H19.2, DUSP13B, TROAP, HJURP, RACGAP1, RP11-402G3.3, RNF5, TRAPPC4, ROMO1, FKBPL, RP11-306K13.1, ZSCAN5C, ZNF416,
GPATCH4, PRDX2, SSR4, MIF4GD, HMGB1P18, POC1A, NTMT1, UQCR10, MOSPD3, C6orf52, MCRS1, KCTD14, SNRPF, SUV39H1, TIMELESS, SYCE3, MRPS25, TRIM21, RP11-313P13.4, FBXO16, RBM4, TUBAL3, AAGAB, WDR82P1, L3MBTL2,
TIMM10, DPAGT1, PSMC5, ZNF497, DEPDC1, ANKRD13C-DT, USP18, SPOUT1, NCAPH, SAA4, BEX5, GAPDH, C10orf95, HAX1, DGUOK, M1AP, SAA2-SAA4, EFTUD2, PTCHD3P1, PSMB5, RP11-81A22.5, C19orf47, FANCI, SAP30BP, RP11-9L18.2

Transcription factor: NRF1 (nuclear respiratory factor 1)
